# ferroxidase activity

Organism: Mus musculus
Source: Gene Ontology annotations
Aspect: molecular function
Evidence codes: IBA biological aspect of ancestor; IDA direct assay; IEA electronic annotation; ISO sequence orthology; ISS sequence or structural similarity; NAS non-traceable author statement; TAS traceable author statement

Catalysis of the reaction: 4 Fe2+ + 4 H+ + O2 = 4 Fe3+ + 2 H2O.

Genes annotated directly (6):
- Cp (ceruloplasmin): enables, IDA (occurs in plasma) PMID:16436657; IEA; ISS; ISO
- Fth1 (ferritin heavy polypeptide 1): enables, IEA; ISS; ISO
- Ftmt (ferritin mitochondrial): enables, TAS PMID:11323407; IDA PMID:15201052; IEA; ISS; 1 more
- Fxn (frataxin): enables, IEA; ISS; ISO
- Heph (hephaestin): enables, IDA PMID:14751926; IEA; IBA; ISO
- Hephl1 (hephaestin-like 1): enables, IEA; ISO; ISS; IBA

Genes annotated directly: enables, IEA (5):
- Ftdc2 (ferritin domain containing 2)
- Fthl17b (ferritin, heavy polypeptide-like 17, member B)
- Fthl17c (ferritin, heavy polypeptide-like 17, member C)
- Fthl17e (ferritin, heavy polypeptide-like 17, member E)
- Fthl17f (ferritin, heavy polypeptide-like 17, member F)

Complexes and other annotated entities (1):
- Mitochondrial NIAUFX iron-sulfur cluster assembly complex: enables, NAS PMID:34199378

Identifier: GO:0004322
Parent terms: is a oxidoreductase activity, acting on metal ions, oxygen as acceptor
